GO term: (S)-2-hydroxyglutarate dehydrogenase activity
Species: Rattus norvegicus
Database: Gene Ontology annotations
Description: Catalysis of the reaction: (S)-2-hydroxyglutarate + acceptor = 2-oxoglutarate + reduced acceptor.
Identifier: GO:0047545
Parent terms: is a oxidoreductase activity, acting on CH-OH group of donors
Aspect: molecular function
Evidence codes: IBA biological aspect of ancestor; IEA electronic annotation; ISO sequence orthology

Genes annotated directly (2):
- L2hgdh (L-2-hydroxyglutarate dehydrogenase): enables, IEA; IBA; ISO
- Mdh1 (malate dehydrogenase 1): enables, IEA
